Ice1 (Interacts with the C terminus of ELL 1)
Drosophila melanogaster, TransmiR v3, ChIP-seq

Level 1: binding at a predicted promoter (28):
- dme-mir-2279
- dme-mir-252
- dme-mir-iab-4
- dme-mir-2282
- dme-mir-4962
- dme-mir-9370
- dme-mir-9c
- dme-mir-2501
- dme-mir-33
- dme-mir-4972
- dme-mir-9b
- dme-mir-4955
- dme-mir-4958
- dme-mir-9371
- dme-mir-79
- dme-mir-967
- dme-mir-4949
- dme-mir-9381
- dme-mir-10404
- dme-mir-4946
- dme-mir-4956
- dme-mir-306
- dme-mir-4978
- dme-bantam
- dme-mir-4954
- dme-mir-282
- dme-mir-9374
- dme-mir-9388
